Organism: Arabidopsis thaliana
Source: Gene Ontology annotations
Aspect: biological process
Evidence codes: IMP mutant phenotype

Genes annotated directly (2):
- CRK2 (cysteine-rich RLK (RECEPTOR-like protein kinase) 2): acts upstream of or within, IMP PMID:31118265
- TDF1 (Duplicated homeodomain-like superfamily protein): involved in, IMP PMID:18397379

Further genes annotated to more specific terms (45):
PEN2, AT2G31210, SUS5, GSTU13, SWEET13, GSH1, FLS2, EXO70B1, AT5G64640, EXO70E1, NOXY2, EXO70E2, UGP2, CYP83B1, UGP1, E13L3, ETR1, NSL1, EIN2, TSA1, PDCB3, SWEET8, GSL05, ARF17, RBOH F,
PEN3, CYP79B3, AT2G31220, PDCB1, CYP81F2, AT1G34350, AT5G15660, SUS6, AT1G06170, GSL8, GSL10, VTC2, CAD1, AT1G47370, MYB51, UGT74B1, CalS7, AT1G56140, SRF3, CYP79B2

GO term: callose localization
Any process in which callose is transported to, and/or maintained in, a specific location. Callose is a linear 1,3-beta-d-glucan formed from UDP-glucose and is found in certain plant cell walls.
Identifier: GO:0052545
Synonyms: callose localisation
Parent terms: is a polysaccharide localization
Child terms with annotated genes: defense response by callose deposition (26); callose deposition in cell wall (32); callose deposition in phloem sieve plate (3)
